CTSE (Homo sapiens): relations recorded in curated interaction databases

CTSE interacts with A2M (HPRD) [PMID 12631277]; AGR2 (BioGRID) [PMID 31436131]; B3GLCT (IntAct/BioGRID) [PMID 28514442, 33961781]; BAG6 (IntAct/BioGRID/HPRD) [PMID 16169070]; BTBD1 (BioGRID) [PMID 33961781]; CCNT1 (IntAct/BioGRID) [PMID 28514442, 33961781]; CHEK1 (IntAct/BioGRID) [PMID 28514442, 33961781]; CST1 (BioGRID) [PMID 36369321]; EDN3 (HPRD) [PMID 2226872]; EMG1 (IntAct/HPRD) [PMID 16169070]; GNB2 (IntAct/BioGRID) [PMID 28514442]; INS (HPRD) [PMID 1959628]; KCTD6 (IntAct/BioGRID) [PMID 28514442, 33961781]; L1CAM (BioGRID) [PMID 33961781]; MTMR6 (IntAct/BioGRID) [PMID 28514442, 33961781]; MTMR9 (IntAct/BioGRID) [PMID 28514442].